Disease: coronin-1A deficiency
Species: Xenopus tropicalis
Database: Alliance of Genome Resources disease annotations
Description: A severe combined immunodeficiency that is an actin regulator when mutated results in SCID through inhibition of thymic egress of mature thymocytes into peripheral lymphoid organs.
Identifier: DOID:0060019
Synonyms: CORO1A-RELATED CONDITION; IMD8; immunodeficiency 8; immunodeficiency-8 with lymphoproliferation; SEVERE COMBINED IMMUNODEFICIENCY DUE TO CORO1A DEFICIENCY
Parent terms: is a severe combined immunodeficiency
Evidence codes: IEA electronic annotation

Associated genes (1):
- coro1a (coronin, actin binding protein, 1A): implicated via orthology, IEA based on CORO1A (Hsa)
